Organism: Xenopus tropicalis
Source: Alliance of Genome Resources disease annotations
Evidence codes: IEA electronic annotation

Associated genes (1):
- rsph3 (radial spoke head 3): implicated via orthology, IEA based on RSPH3 (Hsa)

Disease: primary ciliary dyskinesia 32
A primary ciliary dyskinesia that is characterized by autosomal recessive inheritance with near absence of radial spokes, respiratory distress in term neonates, impaired mucociliary clearance, chronic respiratory infections, bronchiectasis, and infertility and has material basis in homozygous or compound heterozygous mutation in the RSPH3 gene on chromosome 6q25.
Identifier: DOID:0110603
Synonyms: CILD32; CILIARY DYSKINESIA, PRIMARY, 32, WITHOUT SITUS INVERSUS
Parent terms: is a primary ciliary dyskinesia
